Organism: Candida dubliniensis CD36
Source: Gene Ontology annotations
Aspect: biological process
Evidence codes: IEA electronic annotation

Genes annotated directly (3):
- TUF1: acts upstream of or within, IEA
- CAM1-1: acts upstream of or within, IEA
- CD36_12130 (uncharacterized protein): acts upstream of or within, IEA

Further genes annotated to more specific terms (133):
RPP2A, RPP2B, tA(AGC)1, tA(AGC)2, tA(AGC)3, tA(AGC)4, tA(AGC)5, tA(AGC)6, tA(UGC)1, tA(UGC)2, tC(GCA)1, tC(GCA)2, tD(GUC)1, tD(GUC)2, tD(GUC)3, tD(GUC)4, tD(GUC)5, tD(GUC)6, tE(CUC)1, tE(UUC)1, tE(UUC)2, tE(UUC)3, tE(UUC)4, tE(UUC)5, tE(UUC)6,
tE(UUC)7, TEF2, tF(GAA)1, tF(GAA)2, tF(GAA)3, tF(GAA)4, tF(GAA)5, tG(CCC)1, tG(GCC)1, tG(GCC)2, tG(GCC)3, tG(GCC)4, tG(GCC)5, tG(GCC)6, tG(UCC)1, tG(UCC)2, tH(GUG)1, tH(GUG)2, tH(GUG)3, tI(AAU)1, tI(AAU)2, tI(AAU)3, tI(AAU)4, tI(AAU)5, tI(AAU)6,
tI(UAU)1, tK(CUU)1, tK(CUU)2, tK(CUU)3, tK(UUU)1, tK(UUU)2, tK(UUU)3, tK(UUU)4, tK(UUU)5, tL(AAG)1, tL(AAG)2, tL(CAA)1, tL(CAA)2, tL(CAA)3, tL(CAA)4, tL(CAA)5, tL(UAA)1, tL(UAA)2, tL(UAA)3, tL(UAA)4, tL(UAA)5, tM(CAU)1, tM(CAU)2, tM(CAU)3, tM(CAU)4,
tN(GUU)1, tN(GUU)2, tN(GUU)3, tN(GUU)4, tP(AGG)1, tP(UGG)1, tP(UGG)2, tP(UGG)3, tP(UGG)4, tP(UGG)5, tQ(CUG)1, tQ(UUG)1, tQ(UUG)2, tQ(UUG)3, tQ(UUG)4, tR(ACG)1, tR(ACG)2, tR(CCG)1, tR(CCU)1, tR(UCU)1, tR(UCU)2, tR(UCU)3, tR(UCU)4, tR(UCU)5, tS(AGA)1,
tS(AGA)2, tS(AGA)3, tS(AGA)4, tS(CAG)1, tS(CGA)1, tS(GCU)1, tS(UGA)1, tS(UGA)2, tS(UGA)3, tT(AGU)1, tT(AGU)2, tT(AGU)3, tT(AGU)4, tT(AGU)5, tT(CGU)1, tT(UGU)1, tT(UGU)2, tV(AAC)1, tV(AAC)2, tV(AAC)3, tV(AAC)4, tV(AAC)5, tV(AAC)6, tV(AAC)7, tV(AAC)8,
tV(CAC)1, tV(UAC)1, tW(CCA)1, tW(CCA)2, tY(GUA)1, tY(GUA)2, tY(GUA)3, tY(GUA)4

GO term: translational elongation
The successive addition of amino acid residues to a nascent polypeptide chain during protein biosynthesis.
Identifier: GO:0006414
Synonyms: translation elongation
Parent terms: is a macromolecule biosynthetic process; part of translation
Child terms with annotated genes: cytoplasmic translational elongation (134)
